Organism: Mus musculus
Source: Gene Ontology annotations
Aspect: biological process
Evidence codes: IEA electronic annotation; ISO sequence orthology

Genes annotated directly (1):
- Prkcd (protein kinase C, delta): involved in, IEA; ISO

GO term: positive regulation of glucosylceramide catabolic process
Any process that activates or increases the frequency, rate or extent of glucosylceramide catabolic process.
Identifier: GO:2000753
Synonyms: positive regulation of glucosylceramide breakdown; positive regulation of glucosylceramide catabolism; positive regulation of glucosylceramide degradation
Parent terms: is a positive regulation of lipid catabolic process; is a regulation of glucosylceramide catabolic process
Regulates: positively regulates glucosylceramide catabolic process
